# Parabigeminal nucleus

Organism: Mus musculus
Source: Enrichr library Allen Brain Atlas
Set type: genes expressed above or below the brain average in a brain structure
Resource: http://www.brain-map.org/

Up-regulated or higher (475):
Abca12, Abca9, Abcb7, Abhd15, Ackr5, Adam20, Adam30, Adamts2, Adamts7, Adgre5, Adgrg6, Aebp1, Aldh7a1, Alox12, Aloxe3, Alpk1, Amn, Angptl7, Anxa2, Ap1m2, Apoa5, Aqp8, Arhgap28, Arhgap5, Arsi,
Art1, Asb1, Astl, Atp13a5, Aurkc, B3gnt8, Batf3, Bcas1, Bdh2, Bgn, Bmp2, Bmp4, Bmp8a, Bnc2, Bst1, Btn2a2, Btnl2, C10ORF11, C10ORF82, C11ORF63, C11ORF85, C11ORF94, C12ORF56, C15ORF40, C15ORF48,
C16ORF70, C16ORF95, C17ORF74, C1ORF111, C1ORF185, C2ORF61, C2ORF73, C3ar1, C4ORF17, C4ORF36, C5ORF45, C5ORF46, C6ORF118, C7ORF31, C8ORF4, Ca1, Ca9, Calcrl, Caps2, Cpb2, Card11, Casp4, Catsperg2, Cavin1, Ccdc121,
Ccdc125, Ccdc158, Ccdc182, Ccl24, Ccl4, Ccnb3, Ccr8, Cd14, Cd163, Cd209b, Cd48, Cd93, Cdcp1, Cdh16, Cenpi, Cep68, Ces4a, Cfap184, Cfb, Cfi, Chrne, CHST6, Ciao2a, Cldn16, Clec12a,
CMTM2, Cngb3, Cnn1, Cnot6, Col13a1, Col1a1, Col4a6, Colec12, Coq4, Cpa4, Crisp2, Csf2ra, Csf3r, CSHL1, Csrp3, Cst11, Cst5, Cst6, CTRB2, Cutc, Cxcr5, CXORF23, Cyb5r2, Ahrr, Cyp20a1,
CYP4F22, Cyth4, Dab2, Dcaf6, Ddr2, Decr1, Diaph3, Dkk1, Dmrtb1, Dnajb13, Dnmt3l, Dock5, Dpy19l4, Dpys, Dsg1a, Dtymk, Dynlt5, Edn1, Ednra, Efcab7, Efcab9, Efemp1, Efna2, Egfl6, Egfl8,
Eng, F8, Fabp4, Fam180a, Fam89a, Fbxw10, Fcgrt, Flt3l, Fmn1, Fn1, Foxd1, Garin1b, Gata6, Gatad2a, Gcnt2, Gemin4, Ggn, Gjb6, Gk5, Gldn, Gli3, Gnat2, Gng5, Golt1a, Gp1bb,
Gpc5, Gpr141, Gpr15, Gpr65, Gpt2, Grn, Grpel2, Grtp1, Gstcd, Guca1a, Hal, Hdac10, Heca, Higd1c, Hk3, Hormad1, Hoxc9, Hp, Hspb3, Htra3, Hus1, Ifitm3, Igfbp2, Il13ra2, Il18r1,
Il1rl1, Il24, Il2ra, Ing5, Ino80c, Iqcf5, Irf6, Irx4, Itgb2, Itih2, Itm2a, Jmy, Kcnmb2, Kctd19, Kctd21, Kel, KIAA1751, Kif15, KIF4A, Klk12, Klrd1, Knl1, Krt71, Laptm4a, Larp7,
Nrl, Lcp2, Lims1, Lims2, Lins1, Lipk, Lipm, LOC730159, Lrrc19, Lrrc25, Lrrc69, Lrtm1, Lsm12, Ltbp4, LTO1, Ly6g6d, Lyg1, Mad2l1, Mad2l1bp, Magee2, Magt1, Map3k6, Map7d3, Mat1a, Mbd3l1,
Mboat1, Mbtd1, Mcat, Hgf, Mfng, Mgp, Mill2, Mis18bp1, Mkrn2, Mmp10, Mmp21, Mmp27, Mocs3, Mrc2, Mro, Mtr, Mxra8, Myl2, Myl9, Myo15a, Myo1f, Myo1h, Naa16, Nemp2, Neu4,
Nfyc, Nid1, Nid2, Ninj2, Nkg7, Nlrc3, Notch3, Nphs2, Nr2e3, Nt5c1b, Nt5c2, Nt5e, Nudt17, Nup160, Nup210l, Nxt2, Nyx, Oas3, Opn1mw, Or13d1, Or1m1, Or2t1, Or51f2, Or5a1, Or5ar1,
Or6f1, OR8H1, Otud6a, P2rx1, P2ry6, Pabir2, Palld, Parp10, Parp12, Pask, Pcdha6, Pdcl, Pdilt, Pear1, Pfn4, Pgk2, Phex, Pias3, Pign, Pik3c2g, Piwil4, Pkdrej, Plat, Plcb2, Plch1,
Pld4, Pms2, Pnma3, Pold1, Pou4f3, Prdm6, Prf1, Prg2, Prkag3, Prpf4, Prr16, Prrg4, Prss58, Ptger4, Pth2r, Pus10, Pygl, Rab33a, Reg3g, Renbp, Rfesd, Rgs18, Rhag, Rhbg, Rhcg,
Rhoh, Ripor3, Rnase10, Rnase11, Rnase12, Rnf111, Rnf135, Zfp36, Rpe65, Rpp40, Rps27l, Rtl4, Rwdd4a, S100a6, Sap18, Scarf1, Scarf2, Sec61b, Sema3d, Serpinb12, Serpinb13, Spic, Serpinb7, Serpind1, Serpinh1,
Sgk2, Six5, Slc12a7, Slc13a2, Slc15a1, Slc16a3, Slc16a9, Slc19a1, Slc22a1, Slc22a8, Slc25a43, Slc26a1, Slc26a11, Slc2a4, Slc30a8, Slc34a2, Slc43a1, Slc6a12, Slc6a13, Slc6a18, Slc6a20b, Slmap, Smoc1, Smpdl3b, Sntg2,
Snx4, Spaca7, Spast, Spint1, Spint4, St6gal1, Stab1, Stk17b, Stk33, Styxl2, Sult6b1, Sun5, Svopl, Taar9, Tacc3, Tas2r131, Tbpl2, Tbx22, Tchhl1, Tgfb1, Tgfb1i1, Tgif2lx1, Thbd, Tifa, Tirap,
Tll1, Tlr2, Tmco5a, Tmem240, Tmem64, Tnfrsf18, Tnfsf18, Tra2b, Trem1, Trim42, TRIM6-TRIM34, Tspan8, Tssk2, Tstd1, Txlng, Txndc2, Uaca, Ube2l6, Ucn3, Ugt3a1, Unc13c, Unc45b, Upk3b, Usp18, Vezf1,
Vgll1, Vit, Vpreb3, Vsig10l, Vsig2, Vtn, Vwf, Wdsub1, Wnt3a, Wnt5a, Wtip, Xirp1, Zbtb49, Zfp28, Zfp473, Zfp524, Zfp580, Zfp711, Zic3, Zic4, ZNF35, ZNF471, ZNF627, ZNF658, ZNF773

Down-regulated or lower (524):
Actr1a, Actr3, Adamts6, Adhfe1, Agap1, Aicda, Prg3, Alg6, Amotl1, Anapc2, Angel2, Ankrd61, Anks3, Apbb3, Apc2, Aplf, Apobr, Apom, Arap3, Arhgap21, Ark2c, Arl4c, Arl6ip1, Asb14, Asb7,
Atg16l1, Atg16l2, Atg9b, Atoh8, Atp5pb, Atp6ap1, Atp6v1a, Atp6v1h, Atrx, Atxn7l2, Auh, Bbs7, Bdp1, Bin1, Birc5, Bltp3b, Bmf, Bpifb1, Bpnt2, Brd3, C11ORF58, C15ORF52, C15ORF57, C22ORF23, C2ORF42,
C4ORF22, C4ORF46, Cab39, Cables1, Cacna1e, Cacng4, Canx, Capn10, Capn3, Capn5, Ccdc116, Ccdc124, Ccdc57, Ccdc86, Ccdc97, CCL3L3, Ccndbp1, Ccnl1, Cct4, Cct7, Cd1d1, Cdadc1, Cdc37l1, Cdkl1, Cend1,
Cftr, Chga, Chmp3, Chrna2, Cib2, Clca2, CLCA4, Clta, Cmpk1, Cnih2, Cnnm1, Cntfr, Cntln, Cntn1, Cntnap4, Col4a4, Commd10, Cops6, Cops7a, Coq7, Corin, Cpne1, Cpsf1, Cpxm1, Cr1l,
Cryba4, Crybg2, Cs, Csgalnact2, Csnk1g2, Cul4a, Cxcl3, Cxcr1, Cyb561d2, Dach2, Dbnl, Dcaf8, Ddx18, Ddx47, Denr, Depdc7, Dhrs13, Diaph1, Dlgap4, Dll4, Dmwd, Dnaaf5, Dnaja4, Dnajb7, Dnajc14,
Dnajc15, Dnajc21, Dnajc24, Dnttip1, Dpf1, Dpysl5, Drc3, Drc7, Dtd1, Dtwd2, Dusp14, Dusp22, Dusp9, Dydc1, E2f6, Eaf2, Eef1e1, Efhd2, Efna5, Eif2s1, Eif3d, Eif4g2, Eif4g3, Ep300, Epn2,
Esd, Espl1, Exoc7, Fabp3, Fads3, Fah, Fam117a, Fam135a, Fam170a, Fam50a, Fam53c, Fanci, Farsb, Fastk, Fbxo44, Fbxw7, Fcna, Fdps, Flii, Fndc5, Foxn4, Fpgs, Frem1, Fsd1, Gabrb3,
Gadl1, Galnt2, Gan, Gdf3, Ghrl, Gigyf1, Gimap4, Glra2, Glyr1, Gnb2, Gnb3, Gnl3l, Gns, Golgb1, Golm2, Gpr6, Gpr75, Grip2, Gtf3c6, Gucy1b1, Hcfc1, Hcn4, Hdac6, Hibch, Hlx,
Hmgxb3, Hoxb3, Hprt1, Hsd17b10, Htatip2, Htt, Huwe1, Idh3b, Idua, Ift27, Ift81, INS, Ip6k2, Ipo13, Ipo9, Irf8, Irgq, Isg15, Itfg2, Jund, Kash5, Katnal2, Kcnk1, Kctd20, Kctd8,
Kdm4d, Kif5c, Klc1, Klhdc9, Klhl14, Klhl15, Klhl9, Kti12, Dld, Leng1, Lgr5, Lig3, Lime1, Limk2, Lin28b, Lin7a, Lin7c, Lmf1, Lmo7, Lmod3, LOC100129361, Lpcat1, Lrp1b, Lrp3, Lrrc30,
Lrrc8d, Lsm10, Lsm3, Lss, Ly6g6c, Madd, Mageb16, Mapre3, Mcph1, Me2, Med19, Mettl14, Mfn2, Mgam, Mgarp, Mier2, Miga1, Mlana, Mllt3, Mmp13, Mmp15, Morc3, Morf4l1, Morn1, Mospd1,
Mospd2, Mphosph10, Mreg, Mrfap1, Mrgprx2, Mrpl12, Mrpl21, Mrpl50, Mrpl51, Mrps2, Mrps22, Mrps23, Mrps26, Mrps7, Msh5, Msh6, Mvk, Myrip, Naglu, Nalf1, Nanog, Nans, Napa, NAT6, Ndrg4,
Ndufa7, Ndufb10, Ndufb4, Negr1, Neurl4, Ngrn, Nipal3, Nme2, Nmt2, Noc3l, Nol12, Ntf5, Nucb2, Nup153, Oc90, Omp, OR13C8, Ostc, Ostm1, Pafah1b2, Paics, Paip2, Pak1ip1, Palb2, Pank4,
Panx1, Patz1, Pbrm1, Pdcd6, Pdcl3, Pde4b, Pde6d, Pde8a, Pex6, Pigf, Pggt1b, Phf12, Phkg2, Phlpp2, Phox2a, Pigz, Pik3c3, Pink1, Pip5k1b, Plbd2, Plg, Plxna2, Pnpo, Pnrc1, Polg2,
Rpa2, Polr2a, Ppcdc, Ppp1r13b, Ppp1r2, Ppp1r3f, Praf2, Prap1, Prdx5, Prkar2a, Prok2, Prpf18, Prpf38b, Prss50, Psma5, Psmb1, Psmd13, Psmd8, Psme3ip1, Ptbp2, Ptchd1, Ptdss2, Ptpn14, Ptrh2, Purg,
Pwwp2b, Pycr2, Rab2a, Rab40b, Rabepk, Rala, Rbfox1, Rbm4, Rcc2, Retreg1, Rhbdl3, Riox2, Rit2, Rlim, Rnaseh1, Rpl13a, Rpl30, Rpl4, Rpl8, Rps28, Rrp15, Rsad1, Rtl5, Rufy2, Sar1b,
Sarnp, Sars1, Sc5d, Scap, Sdf2, Sdf4, Sdhb, Septin3, Sez6l2, Sft2d2, Sgms1, Sik3, Slc1a4, Slc25a12, Slc25a14, Slc35d2, Slc5a3, Slc5a9, Slc7a5, Slx4, Smarca5, Smpd1, Snapc2, Snx13, Socs5,
Sox10, Spcs2, Spock1, Spock2, Spred3, Srd5a3, Srl, Srpk1, Srr, Srsf3, Srxn1, Ssr2, Ssu72, Stag2, Stard3nl, Stip1, Stk11, Stx16, Stx7, Syce1, Synj2bp, Tada2b, Taf1, Taf15, Taf4,
TAS2R41, Tcerg1l, Tctn2, Tfrc, Tgfbr2, Thada, Timm23, Tk2, Tlx2, Tm7sf2, Tmc4, Tmco6, Tmed3, Tmem108, Tmem121, Tmem50a, Tmod1, Tonsl, Top2b, Top3a, Trappc4, Trim63, Trub1, Tspan32, Tssk4,
Ttl, Tubg2, Txn2, Tysnd1, Ube2o, Ube2q2, Ubr4, Uck1, Ucp2, Ufsp1, Upf3a, Use1, Uso1, Usp21, Usp29, Usp32, Usp47, Usp7, Utp18, Utp25, Vars1, Vat1l, Veph1, Vhl, Vps37a,
Vps41, Vps4b, Wbp1, Wdr4, Wdr43, Wdr46, Wfdc5, Whamm, Xcl1, Ylpm1, Ythdc1, Ywhaq, Zc3h8, Zeb1, Zfp142, Zfp146, Zfp385b, Zfp628, Zfp879, Zfp93, Zhx1, Zmym2, Zmym3, ZNF3
